# O-antigen biosynthesis

Organism: Rattus norvegicus
Source: PANTHER Pathway, Enrichment Map gene sets
Note: members projected from human orthologs

Genes (2):
Gfpt1, Gfpt2

Identifier: P02757
